Organism: Rattus norvegicus
Source: Alliance of Genome Resources disease annotations
Evidence codes: IEA electronic annotation

Associated genes (2):
- Pgm1 (phosphoglucomutase 1): implicated via orthology, IEA based on PGM1 (Hsa), PGM1 (Sce), PGM2 (Sce)
- Pgm5 (phosphoglucomutase 5): implicated via orthology, IEA based on PGM1 (Sce), PGM2 (Sce)

Disease: congenital disorder of glycosylation It
A congenital disorder of glycosylation I that is characterized by a wide range of clinical manifestations, most commonly presenting with bifid uvula with or without cleft palate at birth, associated with growth delay, hepatopathy with elevated aminotransferase serum levels, myopathy (including exercise-related fatigue, exercise intolerance, muscle weakness), intermittent hypoglycemia, and dilated cardiomyopathy and/or cardiac arrest, due to decreased phosphoglucomutase 1 enzyme activity and has material basis in homozygous or compound heterozygous mutation in the PGM1 gene on chromosome 1p31.
Identifier: DOID:0080570
Synonyms: CDG1T; CDG It; CDGIt; congenital disorder of glycosylation 1t; congenital disorder of glycosylation type 1T; congenital disorder of glycosylation, type IT
Parent terms: is a congenital disorder of glycosylation type I; is a autosomal recessive disease; is a glycogen storage disease
